Gene list: Ichthyosis lamellar 3
Species: Homo sapiens
Database: Enrichr library Rare Diseases GeneRIF Gene Lists
Set type: genes associated with a disease
Resource: https://www.ncbi.nlm.nih.gov/gene/about-generif

Genes (17):
ABCA12 ABHD5 ALOX12 ALOX12B ALOXE3 CERS3 IL17A IL23A KRT10 NIPAL4 PNPLA1 PNPLA2 SGPL1 SNAP29 TGM1 TGM5 VPS33B
